GO term: protein tyrosine kinase collagen receptor activity
Species: Bos taurus
Database: Gene Ontology annotations
Description: Combining with collagen and transmitting the signal from one side of the membrane to the other to initiate a change in cell activity by catalysis of the reaction: ATP + a protein-L-tyrosine = ADP + a protein-L-tyrosine phosphate.
Identifier: GO:0038062
Synonyms: collagen RTK activity
Parent terms: is a transmembrane receptor protein tyrosine kinase activity; is a collagen receptor activity
Aspect: molecular function
Evidence codes: IEA electronic annotation

Genes annotated directly (2):
- DDR1 (discoidin domain receptor tyrosine kinase 1): enables, IEA
- DDR2 (discoidin domain receptor tyrosine kinase 2): enables, IEA
